Organism: Homo sapiens
Source: Harmonizome dataset GO Biological Process Annotations 2023
Set type: biological process
Association: gene-biological process associations from curated gene annotations
Measurement: association by literature curation

Genes (14):
ANKRD2 BMP4 DLL1 EID2B MSTN NOTCH1 PRICKLE1 SOSTDC1 SOX4 SOX8 SOX9 TBX3 TGFB1 TMEM182

Set: negative regulation of myoblast differentiation
Any process that stops, prevents, or reduces the frequency, rate or extent of myoblast differentiation. A myoblast is a mononucleate cell type that, by fusion with other myoblasts, gives rise to the myotubes that eventually develop into skeletal muscle fibers. (Gene Ontology, GO_0045662)
Link: http://amigo.geneontology.org/amigo/term/GO_0045662
